Organism: Homo sapiens
Source: miEAA, GO Annotations indirect mature

microRNAs (159):
hsa-miR-10a-5p, hsa-miR-10b-5p, hsa-miR-1228-5p, hsa-miR-1237-5p, hsa-miR-1247-5p, hsa-miR-1275, hsa-miR-1285-3p, hsa-miR-1286, hsa-miR-1289, hsa-miR-1305, hsa-miR-135a-5p, hsa-miR-135b-5p, hsa-miR-15a-5p, hsa-miR-15b-5p, hsa-miR-16-5p, hsa-miR-17-5p, hsa-miR-181d-3p, hsa-miR-18a-3p, hsa-miR-195-5p, hsa-miR-196a-3p, hsa-miR-21-5p, hsa-miR-2467-3p, hsa-miR-25-5p, hsa-miR-2861, hsa-miR-3116,
hsa-miR-3135b, hsa-miR-3152-3p, hsa-miR-3157-3p, hsa-miR-3158-5p, hsa-miR-3175, hsa-miR-3179, hsa-miR-3184-3p, hsa-miR-3187-5p, hsa-miR-3190-5p, hsa-miR-3191-5p, hsa-miR-3198, hsa-miR-3202, hsa-miR-326, hsa-miR-330-5p, hsa-miR-339-5p, hsa-miR-340-3p, hsa-miR-34a-3p, hsa-miR-3612, hsa-miR-3613-3p, hsa-miR-3659, hsa-miR-3663-3p, hsa-miR-3672, hsa-miR-3678-3p, hsa-miR-3925-3p, hsa-miR-3926,
hsa-miR-424-5p, hsa-miR-425-5p, hsa-miR-4252, hsa-miR-4254, hsa-miR-4259, hsa-miR-4267, hsa-miR-4271, hsa-miR-4290, hsa-miR-4294, hsa-miR-4300, hsa-miR-4309, hsa-miR-431-5p, hsa-miR-4421, hsa-miR-4432, hsa-miR-4436b-5p, hsa-miR-4443, hsa-miR-4486, hsa-miR-4487, hsa-miR-4488, hsa-miR-4505, hsa-miR-451b, hsa-miR-4633-3p, hsa-miR-4649-5p, hsa-miR-4661-3p, hsa-miR-4665-5p,
hsa-miR-4684-5p, hsa-miR-4696, hsa-miR-4697-5p, hsa-miR-4706, hsa-miR-4722-5p, hsa-miR-4731-5p, hsa-miR-4740-3p, hsa-miR-4747-5p, hsa-miR-4749-5p, hsa-miR-4781-5p, hsa-miR-4786-5p, hsa-miR-4793-3p, hsa-miR-4797-5p, hsa-miR-483-3p, hsa-miR-485-5p, hsa-miR-497-5p, hsa-miR-508-5p, hsa-miR-5186, hsa-miR-5189-5p, hsa-miR-518c-5p, hsa-miR-5196-5p, hsa-miR-520a-5p, hsa-miR-525-5p, hsa-miR-548c-3p, hsa-miR-548s,
hsa-miR-558, hsa-miR-5583-3p, hsa-miR-5586-3p, hsa-miR-5591-5p, hsa-miR-5699-3p, hsa-miR-571, hsa-miR-5787, hsa-miR-593-3p, hsa-miR-612, hsa-miR-616-3p, hsa-miR-627-3p, hsa-miR-650, hsa-miR-6500-5p, hsa-miR-6512-3p, hsa-miR-661, hsa-miR-6720-5p, hsa-miR-6722-5p, hsa-miR-6726-5p, hsa-miR-6729-5p, hsa-miR-6731-5p, hsa-miR-6732-3p, hsa-miR-6748-3p, hsa-miR-6751-5p, hsa-miR-6764-3p, hsa-miR-6771-3p,
hsa-miR-6777-3p, hsa-miR-6777-5p, hsa-miR-6803-5p, hsa-miR-6817-3p, hsa-miR-6818-3p, hsa-miR-6824-3p, hsa-miR-6827-3p, hsa-miR-6838-5p, hsa-miR-6846-5p, hsa-miR-6848-5p, hsa-miR-6849-3p, hsa-miR-6860, hsa-miR-6864-3p, hsa-miR-6869-5p, hsa-miR-6873-3p, hsa-miR-6874-5p, hsa-miR-6884-5p, hsa-miR-6889-5p, hsa-miR-6895-3p, hsa-miR-7109-5p, hsa-miR-7110-3p, hsa-miR-759, hsa-miR-766-3p, hsa-miR-769-5p, hsa-miR-7703,
hsa-miR-7855-5p, hsa-miR-8085, hsa-miR-873-5p, hsa-miR-874-3p, hsa-miR-890, hsa-miR-920, hsa-miR-922, hsa-miR-924, hsa-miR-939-3p

microRNA set: spherical high-density lipoprotein particle (GO:0034366)
